Organism: Homo sapiens
Source: Alliance of Genome Resources disease annotations
Evidence codes: IAGP association of genotype and phenotype

Associated genes (1):
- TEKT3 (tektin 3): implicated, IAGP

Disease: spermatogenic failure 81
A spermatogenic failure characterized by oligoasthenoteratozoospermia with acrosomal hypoplasia and detachment of the acrosome from the sperm head that has material basis in homozygous or compound heterozygous mutation in the TEKT3 gene on chromosome 17p12.
Identifier: DOID:0070580
Synonyms: SPGF81
Parent terms: is a autosomal recessive disease; is a spermatogenic failure
